hsa-miR-3201
Homo sapiens, Harmonizome dataset TargetScan Predicted Nonconserved microRNA Targets

Link: http://www.targetscan.org/cgi-bin/targetscan/vert_70/targetscan.cgi?mirg=hsa-miR-3201
Set type: microRNA
Association: target gene-microRNA associations predicted using nonconserved miRNA seed sequences
Measurement: association by computational motif search

Genes (277):
ITGA2, MAST4, MBL2, FCRL1, SMCO1, CASD1, ADGRE3, GCH1, ARHGAP19, COL6A1, CENPH, NT5E, CRIPT, C1GALT1C1, FTO, ZDHHC2, PTGFRN, FNDC1, LRRN4CL, EMP1, AGK, ALAS1, TMEM161B, CHRM5, F2R,
NLRC3, FRAS1, SLC4A10, IQGAP2, TRAF5, SLC25A40, CYP24A1, FGL1, ZSCAN22, CD1E, NRG3, TBCK, RCBTB1, EFEMP1, TCAIM, CDKL2, PIP4K2B, LAMP3, UBE2B, KLRF1, CETN2, ADGRF3, RP2, EHBP1, DIAPH3,
SLC41A2, RLIG1, ZNF284, ENO4, SETD6, HEYL, MYH11, GDF10, FYB2, GLS2, UBASH3A, MAP2K1, CADPS, OSGIN2, NUFIP1, SCN1A, ZNF197, KCNQ5, HS2ST1, TSTD2, USH2A, SHC1, TRIM10, RMND5A, TMEFF1,
ATP10D, DEF6, ZNF140, ATOSA, TRMT6, MSANTD3-TMEFF1, FMNL2, M1AP, MYLIP, RABGAP1L, TOR1B, KIAA0319, FAM3A, ZMYM3, PATL2, OLR1, SLC25A21, SAA2, PGM2L1, DHFR, ADAMTS19, MOSPD2, STARD3NL, GPX5, OPALIN,
SPRY3, MED1, TRPC5, THAP6, CTAGE1, EPYC, EDIL3, ATL3, SLC25A46, SLITRK1, CLRN1, MALT1, CCR2, SLC11A2, MAN1A1, NFASC, TTC3, GPR37, CDPF1, ERLIN2, GRAMD1C, AMACR, CYP2U1, KANK2, DKK3,
ZNF502, TRIM22, ARID1B, LSM1, ICE1, NME5, COG5, S1PR1, ATP5MF, RBFOX1, REST, CCDC102B, VTCN1, SPEF2, ZNF460, SMIM19, PPP1R15B, ACSL4, ERP27, CNST, EIF3A, LZTFL1, AMY2B, MIMS2, HABP2,
STAM2, PGCKA1, STXBP4, DHTKD1, SLC6A16, DPY19L1, KRTAP5-6, IL11, HLA-DQA2, UBL3, HLA-DQA1, PPIE, CAND1, CBX3, PASD1, PTCHD4, MGA, SPTLC1, CIP2A, LGALS8, TENM2, SANBR, G2E3, NPAT, CLASP1,
PRR5L, ZDHHC23, DNASE2, CCDC73, LOXHD1, ZBTB33, ZNF585A, MAGI3, TMEM139, SCARA3, SNX24, NUTM2G, SP100, ZDBF2, SLC7A2, CCP110, APH1B, SEC22B, TAF2, ZNF571, TSFM, FAM149B1, SIGMAR1, NOTCH2, UBQLN3,
ZNF585B, PLEKHA5, PNRC1, MIR9-1HG, CEP44, STK17B, DCBLD2, MAL2, EPM2A, RETSAT, PSMC2, SLCO1B1, H2AZ1, PRIM2, PRR23A, FBXL17, OCRL, GPBP1L1, EAPP, DYDC2, DAPK2, DLD, KCTD16, MID1, TMEM186,
MBTPS2, KIAA0408, ELAVL2, NRBP2, DIDO1, PRKG2, AASS, GORAB, MMP1, NUCKS1, RORC, MTCL3, YPEL4, HOXD13, PPP1R11, KLHL15, SUSD4, DPP8, FOXO3, ELK4, CHML, MAP3K7CL, PLIN3, TMEM38B, NSD1,
PGGT1B, IRF8, CD55, NAA30, CARD6, GALNT1, EPO, ZNF202, SLITRK3, TRIAP1, DIP2A, ADAM20, ADAM10, SYTL5, COQ5, PUS7L, CFLAR, PANX3, SHPRH, SLC41A1, SRPK1, ADH5, WDR48, NAA11, RANBP6,
CAV2, SEMA4B
